# mitochondrial translation (GO:0032543)

Organism: Mus musculus
Source: miEAA, GO Annotations indirect mature

microRNAs (144):
- mmu-miR-211-5p
- mmu-miR-3059-5p
- mmu-miR-1195
- mmu-miR-883a-5p
- mmu-miR-1951
- mmu-miR-875-3p
- mmu-miR-873a-5p
- mmu-miR-511-3p
- mmu-miR-742-3p
- mmu-miR-804
- mmu-miR-1946a
- mmu-miR-27a-3p
- mmu-miR-509-5p
- mmu-miR-1960
- mmu-miR-339-5p
- mmu-miR-125b-5p
- mmu-miR-3097-3p
- mmu-miR-5127
- mmu-miR-670-5p
- mmu-miR-148a-3p
- mmu-miR-199a-3p
- mmu-miR-193b-3p
- mmu-miR-3082-5p
- mmu-miR-139-5p
- mmu-miR-883b-5p
- mmu-miR-3471
- mmu-miR-5106
- mmu-miR-466a-5p
- mmu-miR-9-5p
- mmu-miR-466f-3p
- mmu-miR-470-5p
- mmu-miR-298-5p
- mmu-miR-129-1-3p
- mmu-miR-128-3p
- mmu-miR-150-5p
- mmu-miR-3087-3p
- mmu-miR-669m-3p
- mmu-miR-188-5p
- mmu-miR-22-3p
- mmu-miR-540-3p
- mmu-miR-125a-5p
- mmu-miR-466b-3p
- mmu-miR-29a-3p
- mmu-miR-703
- mmu-miR-10a-5p
- mmu-miR-148b-3p
- mmu-miR-411-5p
- mmu-miR-125a-3p
- mmu-miR-3066-5p
- mmu-miR-466e-3p
- mmu-miR-3089-5p
- mmu-miR-466q
- mmu-miR-453
- mmu-miR-208a-5p
- mmu-miR-3090-3p
- mmu-miR-199b-3p
- mmu-miR-673-5p
- mmu-miR-193a-3p
- mmu-miR-881-3p
- mmu-miR-15a-5p
- mmu-miR-24-3p
- mmu-miR-129-5p
- mmu-miR-204-5p
- mmu-miR-125b-2-3p
- mmu-miR-26a-5p
- mmu-miR-669f-3p
- mmu-miR-27b-3p
- mmu-miR-466e-5p
- mmu-miR-665-3p
- mmu-miR-467g
- mmu-miR-871-3p
- mmu-miR-1b-5p
- mmu-miR-709
- mmu-miR-29b-3p
- mmu-miR-362-3p
- mmu-miR-26b-5p
- mmu-miR-5125
- mmu-miR-5135
- mmu-miR-694
- mmu-miR-697
- mmu-miR-490-3p
- mmu-miR-466p-5p
- mmu-miR-466o-3p
- mmu-miR-759
- mmu-miR-297c-5p
- mmu-miR-466l-5p
- mmu-miR-3085-3p
- mmu-miR-350-3p
- mmu-miR-297a-5p
- mmu-miR-1955-5p
- mmu-miR-710
- mmu-miR-1897-5p
- mmu-miR-466n-3p
- mmu-miR-323-3p
- mmu-miR-466i-5p
- mmu-miR-876-5p
- mmu-miR-466k
- mmu-miR-434-3p
- mmu-miR-1198-3p
- mmu-miR-3061-5p
- mmu-miR-3470a
- mmu-miR-466m-3p
- mmu-miR-129-2-3p
- mmu-miR-1187
- mmu-miR-544-5p
- mmu-miR-1904
- mmu-miR-3098-3p
- mmu-miR-3105-3p
- mmu-miR-546
- mmu-miR-329-3p
- mmu-miR-466d-3p
- mmu-miR-152-3p
- mmu-miR-466a-3p
- mmu-miR-1912-3p
- mmu-miR-717
- mmu-miR-1198-5p
- mmu-miR-3110-5p
- mmu-miR-432
- mmu-miR-425-5p
- mmu-miR-466g
- mmu-miR-5113
- mmu-miR-3102-3p
- mmu-miR-877-5p
- mmu-miR-874-3p
- mmu-miR-706
- mmu-miR-1933-3p
- mmu-miR-297b-5p
- mmu-miR-3064-5p
- mmu-miR-466i-3p
- mmu-miR-342-3p
- mmu-miR-3106-5p
- mmu-miR-466p-3p
- mmu-miR-10b-5p
- mmu-miR-29c-3p
- mmu-miR-466d-5p
- mmu-miR-1199-5p
- mmu-miR-351-5p
- mmu-miR-509-3p
- mmu-miR-1897-3p
- mmu-miR-5123
- mmu-miR-466c-3p
- mmu-miR-370-3p
- mmu-miR-297b-3p
- mmu-miR-683
